histone H3S10 kinase activity
Xenopus laevis, Gene Ontology annotations

Catalysis of the reaction: histone H3-serine (position 10) + ATP = histone H3-phosphoserine (position 10) + ADP. This reaction is the addition of a phosphate group to the serine residue at position 10 of histone H3.

Identifier: GO:0035175
Synonyms: histone kinase activity (H3-S10 specific); histone serine kinase activity (H3-S10 specific); histone-serine kinase activity (H3-S10 specific)
Parent terms: is a protein serine/threonine kinase activity; is a histone H3 kinase activity
Aspect: molecular function
Evidence codes: IDA direct assay; ISS sequence or structural similarity

Genes annotated directly (2):
- aurkb.L (aurora kinase B L homeolog): enables, IDA PMID:11350965
- aurkb.S (aurora kinase B S homeolog): enables, ISS
